insulin receptor signaling pathway via phosphatidylinositol 3-kinase (GO:0038028)
Mus musculus, miEAA, GO Annotations indirect mature

microRNAs (26):
- mmu-miR-1187
- mmu-miR-1198-5p
- mmu-miR-122-5p
- mmu-miR-125b-5p
- mmu-miR-141-3p
- mmu-miR-200a-3p
- mmu-miR-24-3p
- mmu-miR-425-5p
- mmu-miR-448-3p
- mmu-miR-466a-5p
- mmu-miR-466d-5p
- mmu-miR-466e-5p
- mmu-miR-466h-5p
- mmu-miR-466i-5p
- mmu-miR-466j
- mmu-miR-466k
- mmu-miR-466l-5p
- mmu-miR-466m-5p
- mmu-miR-466n-5p
- mmu-miR-466p-5p
- mmu-miR-511-3p
- mmu-miR-615-5p
- mmu-miR-669i
- mmu-miR-669j
- mmu-miR-669m-5p
- mmu-miR-9-5p
